GO term: basic amino acid transmembrane transporter activity
Species: Gallus gallus
Database: Gene Ontology annotations
Description: Enables the transfer of basic amino acids from one side of a membrane to the other. Basic amino acids have side chains with a positive charge at pH 7.3.
Identifier: GO:0015174
Synonyms: basic amino acid permease activity
Parent terms: is a amino acid transmembrane transporter activity
Child terms with annotated genes: high-affinity basic amino acid transmembrane transporter activity (1); L-histidine transmembrane transporter activity (3); L-lysine transmembrane transporter activity (7); L-arginine transmembrane transporter activity (8); broad specificity neutral L-amino acid:basic L-amino acid antiporter activity (1)
Aspect: molecular function
Evidence codes: IEA electronic annotation

Genes annotated directly: enables, IEA (6):
PQLC2 PQLC2L SLC25A29 SLC7A1 SLC7A3 SLC7A6

Further genes annotated to more specific terms (5):
- LACAAT2L (low affinity cationic amino acid transporter 2-like)
- SLC15A4 (solute carrier family 15 member 4)
- SLC38A4 (solute carrier family 38 member 4)
- SLC7A2 (solute carrier family 7 member 2)
- SLC7A9 (solute carrier family 7 member 9)
